microRNA set: ERCC6L2
Species: Homo sapiens
Database: miEAA, miRTarBase mature

microRNAs (51):
- hsa-miR-122-3p
- hsa-miR-1273h-5p
- hsa-miR-149-3p
- hsa-miR-1915-3p
- hsa-miR-1976
- hsa-miR-2276-3p
- hsa-miR-30b-3p
- hsa-miR-30c-1-3p
- hsa-miR-30c-2-3p
- hsa-miR-3122
- hsa-miR-3162-3p
- hsa-miR-3194-3p
- hsa-miR-335-5p
- hsa-miR-3689a-3p
- hsa-miR-3689b-3p
- hsa-miR-3689c
- hsa-miR-3714
- hsa-miR-383-3p
- hsa-miR-3913-5p
- hsa-miR-4279
- hsa-miR-450a-1-3p
- hsa-miR-4722-3p
- hsa-miR-4726-3p
- hsa-miR-4728-5p
- hsa-miR-5001-3p
- hsa-miR-5004-5p
- hsa-miR-6513-5p
- hsa-miR-6727-3p
- hsa-miR-6747-3p
- hsa-miR-6764-5p
- hsa-miR-6771-3p
- hsa-miR-6778-3p
- hsa-miR-6779-5p
- hsa-miR-6780a-5p
- hsa-miR-6785-5p
- hsa-miR-6788-5p
- hsa-miR-6791-3p
- hsa-miR-6796-3p
- hsa-miR-6799-5p
- hsa-miR-6808-5p
- hsa-miR-6829-3p
- hsa-miR-6836-3p
- hsa-miR-6840-3p
- hsa-miR-6883-5p
- hsa-miR-6890-3p
- hsa-miR-6893-5p
- hsa-miR-7106-5p
- hsa-miR-7154-3p
- hsa-miR-7977
- hsa-miR-887-5p
- hsa-miR-940
